Organism: Homo sapiens
Source: Harmonizome dataset HMDB Metabolites of Enzymes
Set type: metabolite
Association: protein-metabolite associations by manual literature curation
Measurement: association by literature curation

Genes (34):
APOA1, APOA4, APOA5, APOB, APOC3, APOE, CD36, CEL, CES1, CETP, CPT1A, CPT1B, CPT2, DGAT1, DGAT2, LIPA, LIPC, LIPE, LIPF, LIPG, LPL, MGLL, MOGAT1, MOGAT2, MOGAT3,
MTTP, P4HB, PLB1, PNLIP, PNLIPRP1, PNLIPRP2, PNPLA3, PNPLA4, SLC27A1

Set: TG(20:1(11Z)/14:1(9Z)/20:3(5Z,8Z,11Z))
Link: http://www.hmdb.ca/metabolites/HMDB50434
